GO term: I-SMAD binding
Species: Rattus norvegicus
Database: Gene Ontology annotations
Description: Binding to an inhibitory SMAD signaling protein.
Identifier: GO:0070411
Parent terms: is a SMAD binding
Aspect: molecular function
Evidence codes: IBA biological aspect of ancestor; IEA electronic annotation; IPI physical interaction; ISO sequence orthology

Genes annotated directly (7):
- Smad3 (SMAD family member 3): enables, IBA
- Smad4 (SMAD family member 4): enables, IBA; IEA; ISO
- Smad5 (SMAD family member 5): enables, IBA
- Smad6 (SMAD family member 6): enables, IBA; IEA; ISO
- Smad9 (SMAD family member 9): enables, IBA
- Smurf1 (SMAD specific E3 ubiquitin protein ligase 1): enables, IEA; ISO
- Tgfb1i1 (transforming growth factor beta 1 induced transcript 1): enables, IPI with Smad7 PMID:18762808; ISO

Genes annotated directly: enables, ISO (4):
Acvr1b, Tgfbr1, Ctnnb1, Fkbp1a

Genes annotated directly: enables, IBA; ISO (5):
- Axin1 (axin 1)
- Axin2 (axin 2)
- Smad1 (SMAD family member 1)
- Smad2 (SMAD family member 2)
- Smad7 (SMAD family member 7)
